Organism: Homo sapiens
Source: miEAA, miRPathDB GO Biological process mature

microRNAs (1):
hsa-miR-29b-3p

microRNA set: metanephric mesenchymal cell migration
